# C2orf44

Organism: Homo sapiens
Source: Harmonizome dataset Pathway Commons Protein-Protein Interactions
Set type: interacting protein
Association: protein-protein associations from low-throughput or high-throughput protein-protein interaction data
Measurement: association by data aggregation

chromosome 2 open reading frame 44.  (NCBI Entrez Gene Database, 80304)

Genes (94):
- ACTG1 (actin gamma 1)
- AGO1 (argonaute RISC component 1)
- ANKRD28 (ankyrin repeat domain 28)
- ANKRD44 (ankyrin repeat domain 44)
- ANKRD52 (ankyrin repeat domain 52)
- ANXA1 (annexin A1)
- BACH1 (BTB domain and CNC homolog 1)
- BICD1 (BICD cargo adaptor 1)
- BICD2 (BICD cargo adaptor 2)
- BORA (BORA aurora kinase A activator)
- BTN1A1 (butyrophilin subfamily 1 member A1)
- CCP110 (centriolar coiled-coil protein 110)
- CEP97 (centrosomal protein 97)
- CNOT11 (CCR4-NOT transcription complex subunit 11)
- CNOT12 (CCR4-NOT transcription complex subunit 12)
- CNOT2 (CCR4-NOT transcription complex subunit 2)
- CNOT3 (CCR4-NOT transcription complex subunit 3)
- COL1A1 (collagen type I alpha 1 chain)
- CSNK1E (casein kinase 1 epsilon)
- CSNK1G1 (casein kinase 1 gamma 1)
- CSNK1G2 (casein kinase 1 gamma 2)
- CYLD (CYLD lysine 63 deubiquitinase)
- DAB2 (DAB adaptor protein 2)
- DCTPP1 (dCTP pyrophosphatase 1)
- DDX17 (DEAD-box helicase 17)
- DDX41 (DEAD-box helicase 41)
- DHX15 (DEAH-box helicase 15)
- DLAT (dihydrolipoamide S-acetyltransferase)
- DYNC1I1 (dynein cytoplasmic 1 intermediate chain 1)
- ERCC6L (ERCC excision repair 6 like DNA helicase)
- FABP3 (fatty acid binding protein 3)
- FAM222A (family with sequence similarity 222 member A)
- FAM222B (family with sequence similarity 222 member B)
- FLOT2 (flotillin 2)
- GTF3C3 (general transcription factor IIIC subunit 3)
- HAUS1 (HAUS augmin like complex subunit 1)
- HAUS5 (HAUS augmin like complex subunit 5)
- HAUS8 (HAUS augmin like complex subunit 8)
- HCK (HCK proto-oncogene, Src family tyrosine kinase)
- HNF4A (hepatocyte nuclear factor 4 alpha)
- HSPA1B (heat shock protein family A (Hsp70) member 1B)
- KIF24 (kinesin family member 24)
- KNSTRN (kinetochore localized astrin (SPAG5) binding protein)
- KPNB1 (karyopherin subunit beta 1)
- LPL (lipoprotein lipase)
- MED31 (mediator complex subunit 31)
- NLK (nemo like kinase)
- NSUN2 (NOP2/Sun RNA methyltransferase 2)
- NUP214 (nucleoporin 214)
- OBI1 (ORC ubiquitin ligase 1)
- OSBPL6 (oxysterol binding protein like 6)
- PABPN1 (poly(A) binding protein nuclear 1)
- PASK (PAS domain containing serine/threonine kinase)
- PDPK1 (3-phosphoinositide dependent protein kinase 1)
- PKLR (pyruvate kinase L/R)
- PKM (pyruvate kinase M1/2)
- PLK1 (polo like kinase 1)
- PPP6R2 (protein phosphatase 6 regulatory subunit 2)
- PRKAR1A (protein kinase cAMP-dependent type I regulatory subunit alpha)
- PRRC1 (proline rich coiled-coil 1)
- PTHLH (parathyroid hormone like hormone)
- RAB35 (RAB35, member RAS oncogene family)
- RAI14 (retinoic acid induced 14)
- RANBP2 (RAN binding protein 2)
- RANGAP1 (Ran GTPase activating protein 1)
- RBM14 (RNA binding motif protein 14)
- RBMX (RNA binding motif protein X-linked)
- RGPD4 (RANBP2 like and GRIP domain containing 4)
- RGPD8 (RANBP2 like and GRIP domain containing 8)
- RPLP0 (ribosomal protein lateral stalk subunit P0)
- RPS14 (ribosomal protein S14)
- RPS27 (ribosomal protein S27)
- RUVBL1 (RuvB like AAA ATPase 1)
- RUVBL2 (RuvB like AAA ATPase 2)
- SHANK2 (SH3 and multiple ankyrin repeat domains 2)
- SKI (SKI proto-oncogene)
- SLX4 (SLX4 structure-specific endonuclease subunit)
- SLX4IP (SLX4 interacting protein)
- SMAD4 (SMAD family member 4)
- SPAG5 (sperm associated antigen 5)
- SPAG9 (sperm associated antigen 9)
- SRPX (sushi repeat containing protein X-linked)
- STXBP4 (syntaxin binding protein 4)
- SUMO1 (small ubiquitin like modifier 1)
- TAB1 (TGF-beta activated kinase 1 (MAP3K7) binding protein 1)
- TLE3 (TLE family member 3, transcriptional corepressor)
- TMF1 (TATA element modulatory factor 1)
- TNNT1 (troponin T1, slow skeletal type)
- TOPBP1 (DNA topoisomerase II binding protein 1)
- TRIOBP (TRIO and F-actin binding protein)
- TRPS1 (transcriptional repressor GATA binding 1)
- UBAP2L (ubiquitin associated protein 2 like)
- UBC (ubiquitin C)
- UBE3A (ubiquitin protein ligase E3A)

Link: http://www.ncbi.nlm.nih.gov/gene/80304
